GO term: positive regulation of cardiolipin metabolic process
Species: Homo sapiens
Database: Gene Ontology annotations
Description: Any process that activates or increases the frequency, rate or extent of cardiolipin metabolic process.
Identifier: GO:1900210
Synonyms: activation of cardiolipin metabolism; positive regulation of cardiolipin metabolism; up regulation of cardiolipin metabolic process; up regulation of cardiolipin metabolism; up-regulation of cardiolipin metabolic process; up-regulation of cardiolipin metabolism
Parent terms: is a regulation of cardiolipin metabolic process; is a positive regulation of phospholipid metabolic process
Regulates: positively regulates cardiolipin metabolic process
Aspect: biological process
Evidence codes: IEA electronic annotation; IMP mutant phenotype

Genes annotated directly (2):
- TAFAZZIN (tafazzin, phospholipid-lysophospholipid transacylase): involved in, IEA
- SPATA18 (spermatogenesis associated 18): involved in, IMP PMID:38322995
